resistance to chemicals: increased (sodium arsenite)
Saccharomyces cerevisiae S288C, Saccharomyces Genome Database phenotype annotations

Parent terms: is a resistance to chemicals: increased

Genes whose perturbation gives this phenotype (113):
- ACE2 (DNA-binding transcription factor ACE2): null, systematic mutation set PMID:20660648
- MTQ2 (S-adenosylmethionine-dependent methyltransferase): null, systematic mutation set PMID:20660648
- BUD23 (18S rRNA (guanine1575-N7)-methyltransferase): null, systematic mutation set PMID:20660648
- RPL23B (60S ribosomal protein uL14 RPL23B): null, systematic mutation set PMID:20660648
- YLR111W (uncharacterized protein): null, systematic mutation set PMID:20660648
- RPS27B (40S ribosomal protein eS27 RPS27B): null, systematic mutation set PMID:20660648
- RPS1B (40S ribosomal protein eS1 RPS1B): null, systematic mutation set PMID:20660648
- VIP1 (inositol polyphosphate kinase VIP1): null, systematic mutation set PMID:20660648
- RPP1A (ribosomal protein P1 RPP1A): null, systematic mutation set PMID:20660648
- NSR1 (Nsr1p): null, systematic mutation set PMID:20660648
- YLR184W: null, systematic mutation set PMID:20660648
- RPS8A (40S ribosomal protein eS8 RPS8A): null, systematic mutation set PMID:20660648
- TMC1 (Tmc1p): overexpression, classical genetics PMID:27226598
- RPS16B (40S ribosomal protein uS9 RPS16B): null, systematic mutation set PMID:20660648
- RPL37A (60S ribosomal protein eL37 RPL37A): null, systematic mutation set PMID:20660648
- RPS23B (40S ribosomal protein uS12 RPS23B): null, systematic mutation set PMID:20660648
- RPS17A (40S ribosomal protein eS17 RPS17A): null, systematic mutation set PMID:20660648
- NAM7 (ATP-dependent RNA helicase NAM7): null, systematic mutation set PMID:20660648
- TOS2 (Tos2p): null, systematic mutation set PMID:20660648
- URA5 (orotate phosphoribosyltransferase URA5): null, systematic mutation set PMID:20660648
- ERD1 (Erd1p): null, systematic mutation set PMID:20660648
- RPL6A (60S ribosomal protein eL6 RPL6A): null, systematic mutation set PMID:20660648
- RPL9B (60S ribosomal protein uL6 RPL9B): null, systematic mutation set PMID:20660648
- RPS6A (40S ribosomal protein eS6 RPS6A): null, systematic mutation set PMID:20660648
- RPS0B (40S ribosomal protein uS2 RPS0B): null, systematic mutation set PMID:20660648
- RPS6B (40S ribosomal protein eS6 RPS6B): null, systematic mutation set PMID:20660648
- RPL12B (60S ribosomal protein uL11 RPL12B): null, systematic mutation set PMID:20660648
- ACL4 (Acl4p): null, systematic mutation set PMID:20660648
- KTR7 (putative mannosyltransferase): null, systematic mutation set PMID:20660648
- ERV14 (cornichon family protein): null, systematic mutation set PMID:20660648
- NOP12 (rRNA-processing protein NOP12): null, systematic mutation set PMID:20660648
- RPS4A (40S ribosomal protein eS4 RPS4A): null, systematic mutation set PMID:20660648
- MET18 (Met18p): null, systematic mutation set PMID:20660648
- RPL14A (60S ribosomal protein eL14 RPL14A): null, systematic mutation set PMID:20660648
- RPS11A (40S ribosomal protein uS17 RPS11A): null, systematic mutation set PMID:20660648
- RPS23A (40S ribosomal protein uS12 RPS23A): null, systematic mutation set PMID:20660648
- GON7 (chromatin DNA-binding EKC/KEOPS complex subunit GON7): null, systematic mutation set PMID:20660648
- RPL7A (60S ribosomal protein uL30 RPL7A): null, systematic mutation set PMID:20660648
- TIM18 (Tim18p): null, classical genetics PMID:17922641
- LEO1 (Paf1-complex subunit LEO1): null, systematic mutation set PMID:20660648
- RPS18A (40S ribosomal protein uS13 RPS18A): null, systematic mutation set PMID:20660648
- RPL22A (60S ribosomal protein eL22 RPL22A): null, systematic mutation set PMID:20660648
- RPS30B (40S ribosomal protein eS30 RPS30B): null, systematic mutation set PMID:20660648
- RAI1 (decapping nuclease): null, systematic mutation set PMID:20660648
- UBP13 (ubiquitin-specific protease UBP13): null, systematic mutation set PMID:20660648
- RSA1 (Rsa1p): null, systematic mutation set PMID:20660648
- CDC73 (Cdc73p): null, systematic mutation set PMID:20660648
- RPS18B (40S ribosomal protein uS13 RPS18B): null, systematic mutation set PMID:20660648
- LOC1 (Loc1p): null, systematic mutation set PMID:20660648
- RPL21A (60S ribosomal protein eL21 RPL21A): null, systematic mutation set PMID:20660648
- RPS24A (40S ribosomal protein eS24 RPS24A): null, systematic mutation set PMID:20660648
- RPP2B (ribosomal protein P2 RPP2B): null, systematic mutation set PMID:20660648
- PLC1 (phosphatidylinositol phospholipase C): null, systematic mutation set PMID:20660648
- RPS4B (40S ribosomal protein eS4 RPS4B): null, systematic mutation set PMID:20660648
- OST3 (dolichyl-diphosphooligosaccharide--protein glycotransferase OST3): null, systematic mutation set PMID:20660648
- RRP6 (exosome nuclease subunit RRP6): null, systematic mutation set PMID:20660648
- KCS1 (inositol polyphosphate kinase KCS1): null, systematic mutation set PMID:20660648
- RPL24A (60S ribosomal protein eL24 RPL24A): null, systematic mutation set PMID:20660648
- RPS1A (40S ribosomal protein eS1 RPS1A): null, systematic mutation set PMID:20660648
- RPL20A (60S ribosomal protein eL20 RPL20A): null, systematic mutation set PMID:20660648
- UPF3 (Upf3p): null, systematic mutation set PMID:20660648
- RPL13A (60S ribosomal protein eL13 RPL13A): null, systematic mutation set PMID:20660648
- RPS19B (40S ribosomal protein eS19 RPS19B): null, systematic mutation set PMID:20660648
- RPL4A (60S ribosomal protein uL4 RPL4A): null, systematic mutation set PMID:20660648
- LSM6 (U4/U6-U5 snRNP complex subunit LSM6): null, systematic mutation set PMID:20660648
- NPL3 (mRNA-binding protein NPL3): null, systematic mutation set PMID:20660648
- UTH1 (SUN family protein UTH1): null, systematic mutation set PMID:20660648
- RPL11B (60S ribosomal protein uL5 RPL11B): null, systematic mutation set PMID:20660648
- RPS28B (40S ribosomal protein eS28 RPS28B): null, systematic mutation set PMID:20660648
- NPR2 (nitrogen permease regulating protein NPR2): null, systematic mutation set PMID:20660648
- LRP1 (Lrp1p): null, systematic mutation set PMID:20660648
- RPS21B (40S ribosomal protein eS21 RPS21B): null, systematic mutation set PMID:20660648
- RPL1B (60S ribosomal protein uL1 RPL1B): null, systematic mutation set PMID:20660648
- FPS1 (Fps1p): null, systematic mutation set PMID:20660648; reduction of function, classical genetics PMID:26274562
- RPL19B (60S ribosomal protein eL19 RPL19B): null, systematic mutation set PMID:20660648
- DBP7 (putative ATP-dependent RNA helicase): null, systematic mutation set PMID:20660648
- RPL20B (60S ribosomal protein eL20 RPL20B): null, systematic mutation set PMID:20660648
- RPL16B (60S ribosomal protein uL13 RPL16B): null, systematic mutation set PMID:20660648
- RPL6B (60S ribosomal protein eL6 RPL6B): null, systematic mutation set PMID:20660648
- RPL13B (60S ribosomal protein eL13 RPL13B): null, systematic mutation set PMID:20660648
- RPS10A (40S ribosomal protein eS10 RPS10A): null, systematic mutation set PMID:20660648
- CKB2 (casein kinase 2 regulatory subunit CKB2): null, systematic mutation set PMID:20660648
- RPL35A (60S ribosomal protein uL29 RPL35A): null, systematic mutation set PMID:20660648
- NMD2 (Nmd2p): null, systematic mutation set PMID:20660648
- LTV1 (ribosome biogenesis protein LTV1): null, systematic mutation set PMID:20660648
- REI1 (Rei1p): null, systematic mutation set PMID:20660648
- YVH1 (tyrosine protein phosphatase YVH1): null, systematic mutation set PMID:20660648
- SIS2 (phosphopantothenoylcysteine decarboxylase complex subunit SIS2): null, systematic mutation set PMID:20660648
- SYO1 (Syo1p): null, systematic mutation set PMID:20660648
- FYV7 (Fyv7p): null, systematic mutation set PMID:20660648
- RPL39 (60S ribosomal protein eL39 RPL39): null, systematic mutation set PMID:20660648
- YOR309C: null, systematic mutation set PMID:20660648
- RPL40B (ubiquitin-60S ribosomal protein eL40 RPL40B fusion protein): null, systematic mutation set PMID:20660648
- KAP120 (karyopherin KAP120): null, systematic mutation set PMID:20660648
- RPS9B (40S ribosomal protein uS4 RPS9B): null, systematic mutation set PMID:20660648
- RPS29B (40S ribosomal protein uS14 RPS29B): null, systematic mutation set PMID:20660648
- RPS11B (40S ribosomal protein uS17 RPS11B): null, systematic mutation set PMID:20660648
- YPS7 (putative aspartic endopeptidase): null, systematic mutation set PMID:20660648
- VBA3 (basic amino acid transporter): overexpression, classical genetics, increased resistance to As(III) relative to wt PMID:35765185
- ASK10 (Ask10p): null, systematic mutation set PMID:20660648
- HCR1 (translation initiation factor eIF3 core subunit j): null, systematic mutation set PMID:20660648; null, classical genetics PMID:27226598
- RPL43A (60S ribosomal protein eL43 RPL43A): null, systematic mutation set PMID:20660648
- JJJ1 (Jjj1p): null, systematic mutation set PMID:20660648
- CCW12 (Ccw12p): null, systematic mutation set PMID:20660648
- GAT2 (Gat2p): null, systematic mutation set PMID:20660648
- CKB1 (casein kinase 2 regulatory subunit CKB1): null, systematic mutation set PMID:20660648
- FHN1 (Fhn1p): null, systematic mutation set PMID:20660648
- RPS16A (40S ribosomal protein uS9 RPS16A): null, systematic mutation set PMID:20660648
- RPL8A (60S ribosomal protein eL8 RPL8A): null, systematic mutation set PMID:20660648
- RPS7A (40S ribosomal protein eS7 RPS7A): null, systematic mutation set PMID:20660648
- RPL34B (60S ribosomal protein eL34 RPL34B): null, systematic mutation set PMID:20660648
- YAR1 (Yar1p): null, systematic mutation set PMID:20660648
- ARR3 (Arr3p): overexpression, classical genetics PMID:9234670
